# Hyperplasia

Organism: Homo sapiens
Source: Harmonizome dataset DisGeNET Gene-Phenotype Associations
Set type: phenotype
Association: gene-phenotype associations curated from genetic association studies
Measurement: genetic association by data aggregation from genome-wide association and other genetic association studies

An abnormal increase in the number of cells in an organ or a tissue with consequent enlargement.. An abnormal increase in the number of (otherwise normal) cells in an organ or a tissue with consequent enlargement. (Experimental Factor Ontology, EFO_0000536)

Genes (136):
- AKT1 (AKT serine/threonine kinase 1)
- APEX1 (apurinic/apyrimidinic endodeoxyribonuclease 1)
- AR (androgen receptor)
- AREG (amphiregulin)
- ASCL1 (achaete-scute family bHLH transcription factor 1)
- BCL2 (BCL2 apoptosis regulator)
- BLM (BLM RecQ like helicase)
- BMPR2 (bone morphogenetic protein receptor type 2)
- BRD4 (bromodomain containing 4)
- CALB2 (calbindin 2)
- CASR (calcium sensing receptor)
- CAV1 (caveolin 1)
- CCN1 (cellular communication network factor 1)
- CCN5 (cellular communication network factor 5)
- CCNB1 (cyclin B1)
- CCND1 (cyclin D1)
- CD34 (CD34 molecule)
- CDH1 (cadherin 1)
- CDKN1A (cyclin dependent kinase inhibitor 1A)
- CDKN2A (cyclin dependent kinase inhibitor 2A)
- CDKN2B (cyclin dependent kinase inhibitor 2B)
- CHGA (chromogranin A)
- COL2A1 (collagen type II alpha 1 chain)
- CSK (C-terminal Src kinase)
- CXCR4 (C-X-C motif chemokine receptor 4)
- EGFR (epidermal growth factor receptor)
- EPO (erythropoietin)
- EPOR (erythropoietin receptor)
- ESR2 (estrogen receptor 2)
- EZH2 (enhancer of zeste 2 polycomb repressive complex 2 subunit)
- FGF2 (fibroblast growth factor 2)
- FN1 (fibronectin 1)
- FOXO1 (forkhead box O1)
- FOXO3 (forkhead box O3)
- FPR2 (formyl peptide receptor 2)
- GJA1 (gap junction protein alpha 1)
- GLP1R (glucagon like peptide 1 receptor)
- GNAS (GNAS complex locus)
- GPX1 (glutathione peroxidase 1)
- HBEGF (heparin binding EGF like growth factor)
- HGF (hepatocyte growth factor)
- HIF1A (hypoxia inducible factor 1 subunit alpha)
- HMOX1 (heme oxygenase 1)
- HSPB1 (heat shock protein family B (small) member 1)
- HTR4 (5-hydroxytryptamine receptor 4)
- IGF1 (insulin like growth factor 1)
- IGFBP3 (insulin like growth factor binding protein 3)
- IKBKB (inhibitor of nuclear factor kappa B kinase subunit beta)
- IL13 (interleukin 13)
- IL15 (interleukin 15)
- IL25 (interleukin 25)
- IL4 (interleukin 4)
- IL9 (interleukin 9)
- INSL3 (insulin like 3)
- IRS1 (insulin receptor substrate 1)
- IRS2 (insulin receptor substrate 2)
- IRS4 (insulin receptor substrate 4)
- ITGB1 (integrin subunit beta 1)
- KCNK1 (potassium two pore domain channel subfamily K member 1)
- KDM1A (lysine demethylase 1A)
- KLK3 (kallikrein related peptidase 3)
- KRAS (KRas proto-oncogene, GTPase)
- KRT5 (keratin 5)
- KRT75 (keratin 75)
- LDLR (low density lipoprotein receptor)
- LEP (leptin)
- LHCGR (luteinizing hormone/choriogonadotropin receptor)
- MAPK6 (mitogen-activated protein kinase 6)
- MARCKS (myristoylated alanine rich protein kinase C substrate)
- MAT1A (methionine adenosyltransferase 1A)
- MEN1 (menin 1)
- MMP1 (matrix metallopeptidase 1)
- MMP2 (matrix metallopeptidase 2)
- MMP9 (matrix metallopeptidase 9)
- MUC5AC (mucin 5AC, oligomeric mucus/gel-forming)
- MYCN (MYCN proto-oncogene, bHLH transcription factor)
- NFE2L2 (NFE2 like bZIP transcription factor 2)
- NOD2 (nucleotide binding oligomerization domain containing 2)
- OGG1 (8-oxoguanine DNA glycosylase)
- OXTR (oxytocin receptor)
- P2RX7 (purinergic receptor P2X 7)
- PAM (peptidylglycine alpha-amidating monooxygenase)
- PAPPA (pappalysin 1)
- PDE11A (phosphodiesterase 11A)
- PIK3CA (phosphatidylinositol-4,5-bisphosphate 3-kinase catalytic subunit alpha)
- PLAU (plasminogen activator, urokinase)
- PLAUR (plasminogen activator, urokinase receptor)
- PMM2 (phosphomannomutase 2)
- POMC (proopiomelanocortin)
- PRG4 (proteoglycan 4)
- PRKAR1A (protein kinase cAMP-dependent type I regulatory subunit alpha)
- PTEN (phosphatase and tensin homolog)
- PTGIR (prostaglandin I2 receptor)
- PTGS2 (prostaglandin-endoperoxide synthase 2)
- PTK2 (protein tyrosine kinase 2)
- RET (ret proto-oncogene)
- RLN1 (relaxin 1)
- RLN2 (relaxin 2)
- RLN3 (relaxin 3)
- RXRA (retinoid X receptor alpha)
- RXRG (retinoid X receptor gamma)
- S100A9 (S100 calcium binding protein A9)
- SAA1 (serum amyloid A1)
- SCG5 (secretogranin V)
- SCN9A (sodium voltage-gated channel alpha subunit 9)
- SERPINE1 (serpin family E member 1)
- SHBG (sex hormone binding globulin)
- SLC7A5 (solute carrier family 7 member 5)
- SOD1 (superoxide dismutase 1)
- SOX5 (SRY-box transcription factor 5)
- STAR (steroidogenic acute regulatory protein)
- TCF7L2 (transcription factor 7 like 2)
- TERT (telomerase reverse transcriptase)
- TGFA (transforming growth factor alpha)
- TGFB1 (transforming growth factor beta 1)
- TGFBR2 (transforming growth factor beta receptor 2)
- TNF (tumor necrosis factor)
- TNFAIP3 (TNF alpha induced protein 3)
- TNFRSF10D (TNF receptor superfamily member 10d)
- TNFRSF13B (TNF receptor superfamily member 13B)
- TNFSF10 (TNF superfamily member 10)
- TNFSF13B (TNF superfamily member 13b)
- TP53 (tumor protein p53)
- TP63 (tumor protein p63)
- TP73 (tumor protein p73)
- TPMT (thiopurine S-methyltransferase)
- TRIO (trio Rho guanine nucleotide exchange factor)
- TRPV4 (transient receptor potential cation channel subfamily V member 4)
- VDR (vitamin D receptor)
- VEGFA (vascular endothelial growth factor A)
- VEGFC (vascular endothelial growth factor C)
- VGF (VGF nerve growth factor inducible)
- WDR26 (WD repeat domain 26)
- XIAP (X-linked inhibitor of apoptosis)
- ZBTB11 (zinc finger and BTB domain containing 11)
- ZFP36 (ZFP36 zinc finger CCCH-type)

Link: https://www.disgenet.org/browser/0/1/0/C1290590
